# regulation of potassium ion transport (GO:0043266)

Organism: Caenorhabditis elegans
Source: WormEnrichr library GO Biological Process AutoRIF Predicted zscore
Set type: genes predicted for the term from their co-expression with genes already linked to it

Genes (200):
aat-5 abts-3 acy-1 acy-2 aex-3 amt-3 apt-9 arcp-1 arrd-17 arrd-6 atln-2 avr-14 bug-1 C03H5.6 C26D10.6 C29H12.6 cab-1 cah-2 cah-6 cal-4 camt-1 ccb-1 cdka-1 ceh-18 cest-19
cha-1 cho-1 cka-2 ckr-2 clh-2 clip-1 cmk-1 cpna-5 daf-37 dgk-1 dgk-5 DH11.5 dlk-1 dmsr-1 dmsr-8 dop-1 dop-2 dop-3 dop-5 dyc-1 dyn-1 eat-4 egl-2 egl-21 egl-8
exp-2 F10E7.9 F19C6.3 F21D12.3 F28E10.1 F32B5.7 F54E4.3 F54G2.1 flp-1 flp-9 fmil-1 frm-3 frm-8 frpr-9 gar-1 gar-2 gbb-1 gbb-2 glb-24 glb-25 glc-3 glr-5 gpa-7 gpcp-1 H01G02.3
H10E21.5 hif-1 ida-1 ilcr-1 inx-1 jip-1 jnk-1 jph-1 K05F1.6 kcnl-1 kin-1 kin-2 kin-29 klp-4 kvs-3 lec-3 lev-10 lgc-39 lgc-46 lgc-56 lge-1 lim-9 madd-4 marc-5 mec-1
mfsd-6 mgl-2 mgl-3 mpz-1 nca-2 ncx-4 nep-11 nep-21 nep-26 nhr-1 nlp-13 nlp-8 npr-16 npr-2 npr-3 npr-7 nrsn-1 nrx-1 nssp-70 pde-1 pde-4 pdf-1 pdfr-1 pghm-1 pitp-1
plc-1 pll-1 prhg-1 ptl-1 qui-1 rab-3 rbf-1 rga-6 rgs-6 rhgf-1 rimb-1 rpy-1 sad-1 saeg-1 sbt-1 seb-3 sem-4 shk-1 shl-1 shw-1 sipa-1 slo-1 sng-1 snt-1 snt-3
snt-4 sol-1 srsy-2 ssr-2 sto-2 sue-1 sul-2 syd-1 T06F4.1 T12A7.2 T13H5.1 T28D6.4 T28D6.5 tag-180 tax-6 tbc-16 tmc-1 tom-1 tpa-1 trk-1 trp-2 twk-17 twk-43 tyra-3 ubc-17
unc-1 unc-10 unc-103 unc-104 unc-13 unc-14 unc-17 unc-18 unc-2 unc-25 unc-36 unc-41 unc-43 unc-49 unc-58 unc-7 unc-77 unc-79 unc-80 unc-9 VM106R.1 W05H12.1 Y54G2A.26 ZC581.9 ZK265.7
